biological process involved in interspecies interaction between organisms
Candida tropicalis MYA-3404, Gene Ontology annotations

Any process evolved to enable an interaction with an organism of a different species.

Identifier: GO:0044419
Synonyms: interaction with another species; interspecies interaction; interspecies interaction between organisms; interspecies interaction with other organisms
Parent terms: is a biological_process
Child terms with annotated genes: modulation of process of another organism (38); formation of structure involved in a symbiotic process (16); biological process involved in symbiotic interaction (136); response to other organism (30); disruption of anatomical structure in another organism (6)
Aspect: biological process
Evidence codes: IEA electronic annotation

Genes annotated directly: acts upstream of or within, IEA (254):
PMT1, PTC1, CTRG_01933, BIG1, CAT2, CTRG_01847, VPS15, POP2, SWE1, FAD2, RTT109, TPS1, MNN4, GPI7, RTG3, PMC1, CHS7, HMS1, CTRG_02894, ADE5,7, MNN2, NOT5, SAM37, CSP37, CTRG_01809,
VPS28, FTR1, PST1, ERG24, TTR1, RAM2, RIM8, URA3, CHS3, VPS51, WAL1, CRZ1, HSP104, MSI3, FDH3, PEP7, LEU2, RAD52, STE11, RVS167, VPH2, CRK1, TYE7, CTRG_03204, ACE2,
AFT2, IRS4, MDS3, ADE2, UTR2, SSK1, BEM1, SPT3, HOS2, NAG6, MIT1, FAS2, VPS11, RIM20, DFG16, HEX1, BNI1, MTS1, CTRG_00477, HOG1, PES1, AGE3, YPT72, HAP43, SWI1,
GCS1, SEF1, SSD1, CTRG_04132, SET3, CTRG_05638, SPA2, CRG1, SAC1, YVC1, TCC1, HET1, PHR1, CDC24, CMP1, MDR1, RBE1, RIM101, CTRG_04891, CHK1, TPK2, NCE102, BMH1, PDE1, BRG1,
CTRG_04985, SLK19, ALO1, CTRG_05301, MIG1, PHM7, CNH1, NOT4, BGL2, ARP2, ADA2, VPS4, NUO2, PGA7, LIG4, MCU1, CTRG_03730, TFP1, TPS2, ARV1, ASC1, GYP1, CHS1, RTG1, ESS1,
CTRG_02659, RSR1, DSE1, FAD3, GCN5, ICL1, SRV2, NIK1, CKA2, SRR1, MBF1, RFG1, CPP1, GAT1, CLA4, RAS1, MKC1, KEX2, KEM1, CTRG_00478, HSX11, PHR2, RHR2, CTRG_02113, ATC1,
PPG1, TOP1, SLD1, DUR1,2, CTRG_00572, HSP90, YVH1, CSR1, LYS144, CTRG_04661, NRG1, HSL1, PEP12, ASH1, YCP4, PST2, MNT2, CYR1, CTRG_04738, GOA1, PGA26, CPH1, RAD23, INT1, CAS5,
RCK2, SET1, SOH1, RFX2, NDT80, CEK1, CTRG_03786, AHR1, RVS161, FOX2, SCH9, CST20, CSH3, CNB1, HSP21, NAG1, SNF2, VPS34, GPA2, UME6, OLE1, GLN3, VPS27, ZCF21, MCD4,
SNF7, CDC11, SKN7, GLR1, TEC1, OCH1, CTRG_04180, HGT4, CDC42, CTF1, PLD1, SFL2, GNA1, INP51, MNT1, SLR1, VMA2, DAC1, UBI4, PMT6, PMT4, TAF14, SAC6, ERG3, MFG1,
RHD3, SIT4, CTRG_01910, PDE2, CAT1, SUN41, IRE1, HXK1, APS3, VMA7, CDC10, MP65, BUD2, WH11, CWT1, CTRG_00551, CFL11, SAP7, CTRG_05220, NUO1, RIM13, FLO8, NMT1, HEM3, ECE1,
CTRG_03152, MAD2, NAG3, VPS21

Further genes annotated to more specific terms (81):
- ROT2 (glucan 1,3-alpha-glucosidase ROT2)
- CTRG_02954 (uncharacterized protein)
- ADH1 (Adh1p)
- SAP10 (aspartyl protease SAP10)
- RGT1 (Rgt1p)
- NGS1 (Ngs1p)
- CAP1 (DNA-binding transcription factor)
- SAP9 (aspartyl protease)
- YCK2 (serine/threonine protein kinase)
- CTRG_02074 (uncharacterized protein)
- CTRG_02182 (uncharacterized protein)
- CTRG_01132 (uncharacterized protein)
- HMX1 (Hmx1p)
- WOR3 (Wor3p)
- CTRG_01856 (uncharacterized protein)
- WOR1 (transcription factor WOR1)
- ZCF18 (Zcf18p)
- ALS6 (Als6p)
- CTRG_02226 (peroxiredoxin)
- FBA1 (fructose-bisphosphate aldolase)
- TDH3 (glyceraldehyde-3-phosphate dehydrogenase (phosphorylating))
- CTRG_03052 (lipase family protein)
- CTRG_01783 (inosine-5'-monophosphate dehydrogenase IMD2)
- CTRG_02903 (uncharacterized protein)
- MSB1 (Msb1p)
- BCR1 (transcription factor BCR1)
- GPR1 (Gpr1p)
- VMA4 (H(+)-transporting V1 sector ATPase subunit E)
- WOR2 (Zn(II)2Cys6 transcription factor WOR2)
- PHO84 (phosphate transporter)
- OFI1 (Ofi1p)
- CUP5 (H(+)-transporting V0 sector ATPase subunit c)
- VMA11 (H(+)-transporting V0 sector ATPase subunit c')
- CTRG_01201 (putative metalloreductase)
- EFH1 (KilA-N domain-containing transcriptional regulator EFH1)
- XOG1 (glucan 1,3-beta-glucosidase)
- SSB1 (Hsp70 family ATPase)
- IPT1 (inositolphosphotransferase)
- MRR2 (Mrr2p)
- CTRG_02229 (uncharacterized protein)
- ZCF1 (Zcf1p)
- SHE3 (She3p)
- ENO1 (phosphopyruvate hydratase)
- PGA1 (Pga1p)
- CDC19 (pyruvate kinase)
- SMI1 (Smi1p)
- MSS11 (Mss11p)
- CTRG_01741 (NRAMP family metal ion transporter)
- MET6 (5-methyltetrahydropteroyltriglutamate-homocysteine S-methyltransferase)
- SIR2 (Sir2p)
- SSN3 (cyclin-dependent serine/threonine protein kinase)
- HGC1 (cyclin)
- SNF5 (Snf5p)
- CUP2 (Cup2p)
- NMD5 (Nmd5p)
- PGK1 (phosphoglycerate kinase)
- WOR4 (Wor4p)
- UGA3 (Uga3p)
- ZCF13 (Zcf13p)
- ZCF29 (Zcf29p)
- CWH41 (Cwh41p)
- RCA1 (Rca1p)
- CHT2 (GPI-linked chitinase CHT2)
- CYB2 (Cyb2p)
- GPM1 (phosphoglycerate mutase)
- CTRG_03808 (uncharacterized protein)
- ENG1 (endo-1,3(4)-beta-glucanase)
- HSP70 (Hsp70 family chaperone)
- ACO1 (aconitate hydratase)
- HIS4 (trifunctional histidinol dehydrogenase/phosphoribosyl-AMP cyclohydrolase/phosphoribosyl-ATP diphosphatase)
- CPH2 (Cph2p)
- NCE103 (carbonate dehydratase)
- TPI1 (triose-phosphate isomerase)
- CZF1 (Zn(II)2Cys6 transcription factor CZRF1)
- PRA1 (Pra1p)
- CTRG_02354 (uncharacterized protein)
- CTRG_05195 (uncharacterized protein)
- SSR1 (Ssr1p)
- AAF1 (C2H2-type transcription factor AAF1)
- TEF1 (translation elongation factor EF-1 alpha)
- MNN10 (alpha-1,6-mannosyltransferase)
